Organism: Mus musculus
Source: Gene Ontology annotations
Aspect: biological process
Evidence codes: IEA electronic annotation; IMP mutant phenotype; ISO sequence orthology; ISS sequence or structural similarity

Genes annotated directly (22):
- Acan (aggrecan): acts upstream of or within, IMP (occurs in skeleton; results in development of hypertrophic chondrocyte) PMID:9664687
- Bmpr1b (bone morphogenetic protein receptor, type 1B): involved in, ISS
- Bmpr2 (bone morphogenetic protein receptor type 2): involved in, IEA; ISO
- Bpnt2 (3'(2'), 5'-bisphosphate nucleotidase 2): acts upstream of or within, IMP PMID:18539921
- Chst11 (carbohydrate sulfotransferase 11): acts upstream of or within, IMP (occurs in tibia) PMID:16079159
- Chsy1 (chondroitin sulfate synthase 1): acts upstream of or within, IMP (occurs in skeleton) PMID:22280990
- Col11a1 (collagen, type XI, alpha 1): acts upstream of or within, IMP (occurs in rib) PMID:4100752; IMP (occurs in cartilage) PMID:4100752
- Comp (cartilage oligomeric matrix protein): acts upstream of or within, IMP PMID:17588960; IMP PMID:22006726
- Ecm1 (extracellular matrix protein 1): acts upstream of or within, IMP PMID:20138147
- Eif2ak3 (eukaryotic translation initiation factor 2 alpha kinase 3): acts upstream of or within, IMP PMID:12865332
- Fgf18 (fibroblast growth factor 18): acts upstream of or within, IMP (occurs in hindlimb digit 1 metatarsal; results in development of hypertrophic chondrocyte) PMID:17014841; IMP (occurs in hindlimb digit 2 metatarsal; results in development of hypertrophic chondrocyte) PMID:17014841; IMP (occurs in hindlimb digit 3 metatarsal; results in development of hypertrophic chondrocyte) PMID:17014841; IMP (occurs in hindlimb digit 4 metatarsal; results in development of hypertrophic chondrocyte) PMID:17014841; 1 more
- Galnt3 (polypeptide N-acetylgalactosaminyltransferase 3): acts upstream of or within, IMP PMID:25107907
- Mia3 (MIA SH3 domain ER export factor 3): acts upstream of or within, IMP PMID:21606205
- Msx2 (msh homeobox 2): acts upstream of or within, IMP (occurs in long bone epiphysis) PMID:10742104
- Rarg (retinoic acid receptor, gamma): involved in, IMP PMID:19389355
- Runx2 (runt related transcription factor 2): acts upstream of or within, IMP (occurs in radius) PMID:10213384; IMP (occurs in humerus) PMID:10213384; IMP (occurs in tibia) PMID:10213384; IMP (occurs in femur) PMID:10213384
- Sfrp2 (secreted frizzled-related protein 2): acts upstream of or within, IMP PMID:18729207
- Shox2 (SHOX homeobox 2): acts upstream of or within, IMP (occurs in humerus cartilage condensation; results in development of hypertrophic chondrocyte) PMID:17481601
- Smpd3 (sphingomyelin phosphodiesterase 3, neutral): acts upstream of or within, IMP PMID:17591962; IMP PMID:24505141
- Sox9 (SRY (sex determining region Y)-box 9): acts upstream of or within, IMP PMID:18415932
- Sulf1 (sulfatase 1): involved in, IMP PMID:20479257; IEA
- Sulf2 (sulfatase 2): involved in, IMP PMID:20479257; IEA

Further genes annotated to more specific terms (10):
- Col27a1 (collagen, type XXVII, alpha 1)
- Cst5 (cystatin D)
- Ctdspl2 (CTD small phosphatase like 2)
- Ext1 (exostosin glycosyltransferase 1)
- Gusb (glucuronidase, beta)
- Matn1 (matrilin 1, cartilage matrix protein)
- Mex3c (mex3 RNA binding family member C)
- Poc1a (POC1 centriolar protein A)
- Serpinh1 (serine (or cysteine) peptidase inhibitor, clade H, member 1)
- Tgfbr2 (transforming growth factor, beta receptor II)

GO term: chondrocyte development
The process whose specific outcome is the progression of a chondrocyte over time, from its commitment to its mature state. Chondrocyte development does not include the steps involved in committing a chondroblast to a chondrocyte fate.
Identifier: GO:0002063
Parent terms: is a cell development; part of chondrocyte differentiation
Child terms with annotated genes: chondrocyte hypertrophy (8); chondrocyte development involved in endochondral bone morphogenesis (10); chondrocyte morphogenesis (1)
